Organism: Homo sapiens
Source: Harmonizome dataset COMPARTMENTS Text-mining Protein Localization Evidence Scores
Set type: cellular component
Association: protein-cellular component associations from automated text-mining of biomedical literature
Measurement: association by text-mining

Genes (11):
RELB, IRAK3, BCL2A1, IKBKB, NOTCH3, NOTCH4, TLR2, CSF2, TLR4, NFKBIA, CCND1

Gene set: ikkalpha-ikkalpha complex
A homodimeric protein complex containing two IkappaB kinase (IKK) alpha subunits. (Gene Ontology, GO_0038059)
